axonemal central apparatus assembly
Sus scrofa, Gene Ontology annotations

The aggregation, arrangement and bonding together of a set of components to form an axonemal central apparatus.

Identifier: GO:1904158
Synonyms: axonemal central apparatus formation
Parent terms: is a cellular component assembly; part of axoneme assembly
Aspect: biological process
Evidence codes: IBA biological aspect of ancestor; IEA electronic annotation

Genes annotated directly (4):
- CFAP91 (cilia and flagella associated protein 91): involved in, IEA
- DNAJB13 (DnaJ heat shock protein family (Hsp40) member B13): involved in, IEA
- RSPH9 (radial spoke head component 9): involved in, IEA
- SPAG17 (sperm associated antigen 17): involved in, IBA
